Organism: Macaca mulatta
Source: Gene Ontology annotations
Aspect: molecular function
Evidence codes: IEA electronic annotation

Genes annotated directly (2):
- CXCR1: enables, IEA
- CXCR2: enables, IEA

GO term: interleukin-8 receptor activity
Combining with interleukin-8 and transmitting the signal from one side of the membrane to the other to initiate a change in cell activity.
Identifier: GO:0004918
Synonyms: IL-8 receptor activity; IL-8R
Parent terms: is a C-X-C chemokine receptor activity
